Gene list: negative regulation of lymphocyte activation
Species: Homo sapiens
Database: Harmonizome dataset GO Biological Process Annotations 2025
Description: Any process that stops, prevents, or reduces the frequency, rate or extent of lymphocyte activation. (Gene Ontology, GO_0051250)
Link: http://amigo.geneontology.org/amigo/term/GO:0051250
Set type: biological process
Association: gene-biological process associations from curated gene annotations
Measurement: association by literature curation

Genes (28):
UFL1, JAK3, LAX1, VTCN1, FOXJ1, SAMSN1, PTPN22, SLCO1B1, CLEC12A, TNFAIP3, PDCD1, LAPTM5, SOX11, ILDR2, TIPE2, IL4I1, BANK1, DUSP3, FGL1, CTSG, TIGIT, GPNMB, PAG1, HLA-E, MICA,
LGALS3, PIBF1, FCGR2B
